Organism: Homo sapiens
Source: Enrichr
Each entry lists genes whose proteins contain a domain or belong to a family.

SEC24A, SEC23B, SEC24C, SEC24B, SEC23A, SEC24D (Sec23 BS)
SEC24A, SEC23B, SEC24C, SEC24B, SEC23A, SEC24D (Sec23 helical)
SORT1, SORCS2, SORCS1, SORL1, SORCS3 (Sortilin-Vps10)
F8, HEPH, HEPHL1, CP, F5 (Cu-oxidase 3)
POLR1H, TCEA3, TCEA2, TCEA1, POLR2I, POLR3K (TFIIS C)
DIDO1, PHF3, SPOCD1, TCEA3, TCEANC, TCEA2, TCEA1 (TFIIS M)
STAT5B, STAT1, STAT2, STAT3, STAT4, STAT6, STAT5A (STAT int)
ANKLE1, TMPO, ANKLE2, EMD, LEMD3, LEMD2, LEMD1 (LEM)
CAMSAP1, VAV1, VAV2, CAMSAP2, VAV3, CAMSAP3 (CAMSAP CH)
SEC22A, VAMP7, YKT6, SEC22C, SEC22B (Longin)
SEC24A, SEC23B, SEC24C, SEC24B, SEC23A, SEC24D (zf-Sec23 Sec24)
SEC24A, SEC23B, SEC24C, SEC24B, SEC23A, SEC24D (Sec23 trunk)
SORT1, SORCS2, SORCS1, SORL1, SORCS3 (Sortilin C)
USP15, USP32, USP33, USP11, USP4, USP20 (DUSP)
BCKDHB, DHTKD1, TKTL2, TKTL1, OGDHL, PDHB, TKT, OGDH (Transket pyr)
BCKDHB, TKTL2, TKTL1, PDHB, TKT (Transketolase C)
COL4A1, COL4A3, COL4A2, COL4A5, COL4A4, COL4A6 (C4)
DIDO1, PHF3, RBM15, SPOCD1, SPEN, RBM15B (SPOC)
GIMAP1, GIMAP2, GIMAP4, GIMAP5, GIMAP6, GIMAP7, GIMAP8, GIMD1 (AIG1)
SPTA1, ACTN4, ACTN3, ACTN2, ACTN1, SPTAN1 (EFhand Ca insen)
NXF1, NXF2, NXF3, NXF5, NXF2B (Tap-RNA bind)
GLTPD2, GLTP, PLEKHA8P1, CPTP, PLEKHA8 (GLTP)
HLA-DRA, HLA-DPA1, HLA-DMA, HLA-DQA2, HLA-DOA, HLA-DQA1 (MHC II alpha)
SPAST, VCP, VPS4A, VPS4B, KATNAL1, FIGNL1, FIGN (Vps4 C)
RPS6KL1, VPS4A, CAPN7, SNX15, VPS4B, ULK3, RPS6KC1, MITD1 (MIT)
GSDME, GSDMD, GSDMC, GSDMB, GSDMA, PJVK (Gasdermin)
WARS1, MARS1, HARS1, EPRS1, GARS1 (WHEP-TRS)
PPAT, HPRT1, UMPS, PRTFDC1, APRT (Pribosyltran)
LIN28A, LIN28B, CSDC2, YBX1, CSDE1, YBX3, YBX2, CARHSP1 (CSD)
EHBP1, MICALL1, EHBP1L1, MICALL2, MICAL1, MICAL3, MICAL2, BMERB1 (DUF3585)
GREM2, GREM1, NBL1, DAND5, CER1 (DAN)
TES, PRICKLE3, PRICKLE4, PRICKLE1, PRICKLE2, LMCD1 (PET)
SLFN13, SLFN14, SLFN11, SLFN12, SLFN5, SLFNL1, SLFN12L (AlbA 2)
PRDX4, PRDX3, PRDX6, PRDX2, PRDX1 (AhpC-TSA)
PRDX4, PRDX3, PRDX6, PRDX2, PRDX1 (1-cysPrx C)
NEIL3, ERI2, APEX2, TOP3A, ZGRF1, TTF2, ZCCHC4 (zf-GRF)
CAD, CPS1, GMPS, CTPS2, CTPS1 (GATase)
TUBGCP2, TUBGCP3, TUBGCP6, TUBGCP4, TUBGCP5 (GCP C terminal)
BMP1, MEP1B, ASTL, MEP1A, TLL2, TLL1 (Astacin)
SMARCC1, SMARCC2, TADA2A, KDM1A, KDM1B, MYSM1 (SWIRM)

Collection: Pfam Domains 2019
